Organism: Homo sapiens
Source: Orphanet rare diseases and associated genes

Associated genes (1):
- KCNH1 (potassium voltage-gated channel subfamily H member 1): disease-causing germline mutation(s) (gain of function), PMID:25420144

Disease: Temple-Baraitser syndrome
A rare, genetic, multiple congenital anomalies syndrome defined by global developmental delay and severe intellectual disability, epilepsy, hypoplasia/aplasia of the nails of the thumb and great toe, and facial dysmorphism.
Identifier: ORPHA:420561
Parent terms: is a Multiple congenital anomalies/dysmorphic syndrome-intellectual disability; is a Syndromic nail anomaly; is a Genetic multiple congenital anomalies/dysmorphic syndrome-intellectual disability
